Organism: Gallus gallus
Source: miRDB v6.0
Method: targets predicted by MirTarget, scored from 50 to 100; a score above 80 is most likely real

Predicted targets, score 80 to 90 (22):
- SFMBT1 (Scm like with four mbt domains 1)
- RPP40 (ribonuclease P/MRP subunit p40)
- EIF3I (eukaryotic translation initiation factor 3 subunit I)
- AFAP1 (actin filament associated protein 1)
- NCKAP1 (NCK associated protein 1)
- PRKAA1 (protein kinase AMP-activated catalytic subunit alpha 1)
- UBE2R2L (ubiquitin conjugating enzyme E2 R2)
- ERH (ERH mRNA splicing and mitosis factor)
- HAUS1 (HAUS augmin like complex subunit 1)
- HOXC11 (homeobox C11)
- GAN (gigaxonin)
- ANK1 (ankyrin 1)
- DOPEY2 (dopey family member 2)
- LOC100858131 (trichohyalin-like)
- RBM33 (RNA binding motif protein 33)
- MAP2 (microtubule associated protein 2)
- CSDE1 (cold shock domain containing E1)
- ACOT6 (acyl-coenzyme A thioesterase 6)
- GPC5 (glypican 5)
- C2CD3 (C2 domain containing 3 centriole elongation regulator)
- BARD1 (BRCA1 associated RING domain 1)
- ARF4 (ADP ribosylation factor 4)

Predicted targets, score 90 to 100 (8):
GAREM2 MAPK9 MLEC OSBPL5 RYK SUMO3 TFB2M USP9

Transcript models since retired from RefSeq, score 80 or more (11):
XM_004942427, XM_015274645, XM_015280412, XM_015280998, XM_015280999, XM_015284721, XM_015284722, XM_015286672, XM_015292761, XM_015299495, XM_419527

microRNA: gga-miR-1672
